Organism: Mus musculus
Source: miEAA, miRWalk GO mature

microRNAs (10):
mmu-let-7b-5p, mmu-miR-149-5p, mmu-miR-15a-5p, mmu-miR-190a-5p, mmu-miR-223-3p, mmu-miR-24-3p, mmu-miR-297a-5p, mmu-miR-362-5p, mmu-miR-7b-5p, mmu-miR-9-5p

microRNA set: GO0008417 fucosyltransferase activity
